Recurrent Giardia lamblia infection
Homo sapiens, Human Phenotype Ontology gene annotations

Increased susceptibility to Giardia lamblia infections as manifested by recurrent episodes of Giardia lamblia infection.

Identifier: HP:5210126
Synonyms: Recurrent giardiasis
Parent terms: is a Unusual Giardia lamblia infection

Genes with this phenotype in their diseases (1):
- IKBKG (inhibitor of nuclear factor kappa B kinase regulatory subunit gamma): ectodermal dysplasia and immunodeficiency 1 (OMIM:300291, 1/1)
